GAD Gene-Disease Associations
Organism: Homo sapiens
Source: Harmonizome
Gene-disease associations curated from genetic association studies

## asthma; allergic disease, ige mediated
disease cluster belonging to disease group immune (Genetic Association Database)
Genes: SERPINE1

## calcium nephrolithiasis
The presence of calcium-containing calculi (stones) in the kidneys. (Human Phenotype Ontology, HP_0004724)
Genes: VDR

## antisense paternal transcript and loss of imprinting
disease cluster belonging to disease group other (Genetic Association Database)
Genes: KCNQ1

## flow-mediated dilatation of the brachial artery
disease cluster belonging to disease group cardiovascular (Genetic Association Database)
Genes: ADRB2

## charcot-marie-tooth neuropathy type 1b
disease cluster belonging to disease group neurological (Genetic Association Database)
Genes: MPZ

## adrenal cortex neoplasms; tumors of adrenal cortex
disease cluster belonging to disease group cancer (Genetic Association Database)
Genes: TP53

## citalopram metabolism
disease cluster belonging to disease group unknown (Genetic Association Database)
Genes: CYP2C19, CYP2D6

## carcinoma; neoplasms, prostatic; prostatic neoplasms
disease cluster belonging to disease group cancer (Genetic Association Database)
Genes: CBS, MTHFR, MTR

## elevated sweat chloride concentrations
disease cluster belonging to disease group other (Genetic Association Database)
Genes: CFTR

## diabetes mellitus, type 2; insulin resistance; metabolic syndrome x
disease cluster belonging to disease group metabolic (Genetic Association Database)
Genes: ADIPOQ

## rheumatoid arthritis; systemic lupus erythematosus
disease cluster belonging to disease group immune (Genetic Association Database)
Genes: CD80, CD86

## hypoplastic left heart syndrome
A congenital heart disease characterized by abnormal development of the left-sided structures of the heart. (Human Disease Ontology, DOID_9955)
Genes: EDN1, GJA1

## venous response to nitroglycerin
disease cluster belonging to disease group other (Genetic Association Database)
Genes: GNB3

## carcinoma, signet ring cell; helicobacter infections; stomach neoplasms
disease cluster belonging to disease group cancer (Genetic Association Database)
Genes: IL1B, IL1RN

## gastritis, atrophic; precancerous conditions
disease cluster belonging to disease group cancer (Genetic Association Database)
Genes: IL1B, IL1RN

## asthma; recurrence; respiratory sounds
disease cluster belonging to disease group unknown (Genetic Association Database)
Genes: ACE

## nocturnal frontal lobe epilepsy
disease cluster belonging to disease group other (Genetic Association Database)
Genes: CHRNA4

## quebec platelet disorder
Quebec platelet syndrome (QPS) is a platelet granule disorder characterized by moderate to severe bleeding after trauma, surgery or obstetric interventions, frequent ecchymoses, mucocutaneous bleeding and muscle and joint bleeds. (Orphanet Rare Disease Ontology, Orphanet_220436)
Genes: PLAU

## kidney diseases; postoperative complications
disease cluster belonging to disease group renal (Genetic Association Database)
Genes: MTHFR, TGFB1

## aberrant promoter methylation of p16(ink4a) and o(6)-methylguanine-dna methyltransferase
disease cluster belonging to disease group other (Genetic Association Database)
Genes: CDKN2A

## hyperandrogenism; precocious puberty
disease cluster belonging to disease group metabolic (Genetic Association Database)
Genes: MC4R

## il6 transcription
disease cluster belonging to disease group other (Genetic Association Database)
Genes: IL6

## methylphenidate response
disease cluster belonging to disease group other (Genetic Association Database)
Genes: SLC6A3

## left ventricular hypertrophy; blood flow; left ventricular function
disease cluster belonging to disease group cardiovascular (Genetic Association Database)
Genes: EDN1, NOS3

## cardiovascular diseases; diabetes mellitus; neoplasms
disease cluster belonging to disease group cardiovascular (Genetic Association Database)
Genes: COMT

## decreased airway responsiveness
less easily provoked into bronchoconstriction during bronchial provocation testing (Mammalian Phenotype Ontology, MP_0002335)
Genes: ADRB2

## adrenal gland neoplasms; carcinoma, renal cell; kidney neoplasms; paraganglioma; pheochromocytoma
disease cluster belonging to disease group cancer (Genetic Association Database)
Genes: FH, SDHB, SDHC, SDHD

## hypertension; hypertrophy, left ventricular
disease cluster belonging to disease group cardiovascular (Genetic Association Database)
Genes: AGTR1, CYP11B2, NOS3

## constipation; dyspepsia; gastrointestinal diseases; irritable bowel syndrome
disease cluster belonging to disease group unknown (Genetic Association Database)
Genes: MT-CO1, RNR2

## brain neoplasms; glioma; oligodendroglioma
disease cluster belonging to disease group cancer (Genetic Association Database)
Genes: GSTM1, GSTP1, GSTT1

